GO term: regulation of signal transduction
Species: Sus scrofa
Database: Gene Ontology annotations
Description: Any process that modulates the frequency, rate or extent of signal transduction.
Identifier: GO:0009966
Parent terms: is a regulation of cell communication; is a regulation of signaling; is a regulation of response to stimulus
Regulates: regulates signal transduction
Child terms with annotated genes: regulation of cytokine-mediated signaling pathway (92); signal complex assembly (2); regulation of G protein-coupled receptor signaling pathway (101); regulation of smoothened signaling pathway (47); regulation of Toll signaling pathway (5); regulation of Notch signaling pathway (60); regulation of abscisic acid-activated signaling pathway (1); positive regulation of signal transduction (958); negative regulation of signal transduction (806); regulation of signaling receptor activity (3); regulation of platelet-derived growth factor receptor signaling pathway (14); adaptation of signaling pathway (10); regulation of Wnt signaling pathway (198); regulation of vascular endothelial growth factor receptor signaling pathway (11); regulation of lipopolysaccharide-mediated signaling pathway (15); regulation of fibroblast growth factor receptor signaling pathway (13); regulation of insulin-like growth factor receptor signaling pathway (10); regulation of insulin receptor signaling pathway (38); regulation of antigen receptor-mediated signaling pathway (45); regulation of neurotrophin TRK receptor signaling pathway (3); regulation of Fc receptor mediated stimulatory signaling pathway (2); regulation of growth hormone receptor signaling pathway (3); regulation of pattern recognition receptor signaling pathway (135); regulation of transmembrane receptor protein serine/threonine kinase signaling pathway (135); modulation of excitatory postsynaptic potential (11); extracellular regulation of signal transduction (1); regulation of glutamate receptor signaling pathway (6); regulation of vascular endothelial growth factor signaling pathway (19); regulation of ERBB signaling pathway (45); regulation of Fas signaling pathway (1); regulation of sphingolipid mediated signaling pathway (1); regulation of hepatocyte growth factor receptor signaling pathway (3); regulation of intracellular signal transduction (1235); regulation of glucose mediated signaling pathway (3); regulation of neuronal signal transduction (1); regulation of receptor signaling pathway via STAT (50); regulation of postsynapse to nucleus signaling pathway (1); regulation of CD40 signaling pathway (4); regulation of integrin-mediated signaling pathway (10); regulation of apoptotic signaling pathway (178); regulation of semaphorin-plexin signaling pathway (2)
Aspect: biological process
Further genes annotated only to more specific terms: 1813
Evidence codes: IBA biological aspect of ancestor; IEA electronic annotation

Genes annotated directly (1):
- NCLN (nicalin): involved in, IEA; IBA

Genes annotated directly: involved in, IBA (31):
- GRK1 (G protein-coupled receptor kinase 1)
- AFAP1 (actin filament associated protein 1)
- ALG13 (ALG13 UDP-N-acetylglucosaminyltransferase subunit)
- LURAP1L (leucine rich adaptor protein 1 like)
- GRK7 (G protein-coupled receptor kinase 7)
- STRN (striatin)
- HPCAL4 (hippocalcin like 4)
- GUCA1A (guanylate cyclase activator 1A)
- PPP6R1 (protein phosphatase 6 regulatory subunit 1)
- NCS1 (neuronal calcium sensor 1)
- IGFBP7 (insulin like growth factor binding protein 7)
- HSPBAP1 (HSPB1 associated protein 1)
- DBNDD2 (dysbindin domain containing 2)
- JMJD7 (jumonji domain containing 7)
- KCNIP1 (potassium voltage-gated channel interacting protein 1)
- DTNBP1 (dystrobrevin binding protein 1)
- F1SFC7
- PPP6R2 (protein phosphatase 6 regulatory subunit 2)
- IGFBPL1 (insulin like growth factor binding protein like 1)
- GUCA1B (guanylate cyclase activator 1B)
- NCOA5 (nuclear receptor coactivator 5)
- KAZALD1 (Kazal type serine peptidase inhibitor domain 1)
- NCALD (neurocalcin delta)
- HPCAL1 (hippocalcin like 1)
- KCNIP3 (potassium voltage-gated channel interacting protein 3)
- DBNDD1 (dysbindin domain containing 1)
- RCVRN (recoverin)
- VSNL1 (visinin like 1)
- TYW5 (tRNA-yW synthesizing protein 5)
- GRK5 (G protein-coupled receptor kinase 5)
- CLXN (calaxin)

Genes annotated directly: involved in, IEA (56):
- LOC100520426
- PPP1R2 (protein phosphatase 1 regulatory inhibitor subunit 2)
- PHIP (pleckstrin homology domain interacting protein)
- IGBP1 (immunoglobulin binding protein 1)
- RPGRIP1L (RPGRIP1 like)
- ERFE (erythroferrone)
- PINK1 (PTEN induced kinase 1)
- UGCG (UDP-glucose ceramide glucosyltransferase)
- CDK13 (cyclin dependent kinase 13)
- CD3E (CD3 epsilon subunit of T-cell receptor complex)
- ERBB4 (erb-b2 receptor tyrosine kinase 4)
- LOC100626661 (leucine carboxyl methyltransferase 1)
- SALL1 (spalt like transcription factor 1)
- FAF1 (Fas associated factor 1)
- HIC1 (HIC ZBTB transcriptional repressor 1)
- F1SFT7
- CDC42SE2 (CDC42 small effector 2)
- NLK (nemo like kinase)
- GPC2 (glypican 2)
- SPRED3 (sprouty related EVH1 domain containing 3)
- CRK (CRK proto-oncogene, adaptor protein)
- SALL3 (spalt like transcription factor 3)
- USP34 (ubiquitin specific peptidase 34)
- PARK7 (Parkinsonism associated deglycase)
- GPC6 (glypican 6)
- ULK4 (unc-51 like kinase 4)
- SPRY3 (sprouty RTK signaling antagonist 3)
- GPC4 (glypican 4)
- PTPN1 (protein tyrosine phosphatase non-receptor type 1)
- HIF1AN (hypoxia inducible factor 1 subunit alpha inhibitor)
- GPC1 (glypican 1)
- MGLL (monoglyceride lipase)
- CNKSR2 (connector enhancer of kinase suppressor of Ras 2)
- SPRY4 (sprouty RTK signaling antagonist 4)
- SPRED2 (sprouty related EVH1 domain containing 2)
- TAX1BP3 (Tax1 binding protein 3)
- SPRY2 (sprouty RTK signaling antagonist 2)
- HTT (huntingtin)
- SPRY1 (sprouty RTK signaling antagonist 1)
- BMP7 (bone morphogenetic protein 7)
- SPRED1 (sprouty related EVH1 domain containing 1)
- TRAF1 (TNF receptor associated factor 1)
- CCNK (cyclin K)
- NKX3-1 (NK3 homeobox 1)
- GPC3 (glypican 3)
- WWOX (WW domain containing oxidoreductase)
- GPC5 (glypican 5)
- RGS22 (regulator of G protein signaling 22)
- CSF2 (colony stimulating factor 2)
- FAIM (Fas apoptotic inhibitory molecule)
- CNKSR3 (CNKSR family member 3)
- ITGB1BP1 (integrin subunit beta 1 binding protein 1)
- A0A5G2QC63
- PTEN (phosphatase and tensin homolog)
- LOC110255326 (leucine carboxyl methyltransferase 1)
- ITGA3 (integrin subunit alpha 3)
